Organism: Homo sapiens
Source: Enrichr library PhenGenI Association 2021
Set type: genes mapped to variants associated with a trait
Resource: https://www.ncbi.nlm.nih.gov/gap/phegeni

Genes (10):
- TNFRSF1A (TNF receptor superfamily member 1A)
- NKX1-2 (NK1 homeobox 2)
- LHPP (phospholysine phosphohistidine inorganic pyrophosphate phosphatase)
- GSX1 (GS homeobox 1)
- LPP-AS2 (LPP antisense RNA 2)
- LOC101929200
- PRPF18 (pre-mRNA processing factor 18)
- ALOX5AP (arachidonate 5-lipoxygenase activating protein)
- NPM1P4 (nucleophosmin 1 pseudogene 4)
- BCL6 (BCL6 transcription repressor)

Set: Epirubicin
